# N-glycan fucosylation (GO:0036071)

Organism: Mus musculus
Source: miEAA, GO Annotations indirect mature

microRNAs (10):
mmu-let-7b-5p mmu-miR-136-5p mmu-miR-149-5p mmu-miR-15a-5p mmu-miR-190a-5p mmu-miR-223-3p mmu-miR-24-3p mmu-miR-297a-5p mmu-miR-7b-5p mmu-miR-9-5p
